renal fibrosis
Caenorhabditis elegans, Alliance of Genome Resources disease annotations

A kidney disease that is characterized by progressive detrimental connective tissue deposition of the kidney parenchyma leading to deterioration of renal function.

Identifier: DOID:0050855
Synonyms: kidney fibrosis
Parent terms: is a kidney disease; is a Fibrosis
Child terms with annotated genes: glomerulosclerosis (50)
Evidence codes: IEA electronic annotation

Associated genes (63):
- acn-1 (Inactive angiotensin-converting enzyme-related protein): marker via orthology, IEA based on ACE (Hsa) | implicated via orthology, IEA based on Ace (Rno)
- adm-4 (Disintegrin and metalloproteinase domain-containing protein 17 homolog): marker via orthology, IEA based on ADAM17 (Hsa)
- cyp-23A1 (CYtochrome P450 family): implicated via orthology, IEA based on CYP2J2 (Hsa)
- cyp-33A1 (CYtochrome P450 family): implicated via orthology, IEA based on CYP2J2 (Hsa)
- cyp-33B1 (CYtochrome P450 family): implicated via orthology, IEA based on CYP2J2 (Hsa)
- cyp-33C1 (CYtochrome P450 family): implicated via orthology, IEA based on CYP2J2 (Hsa)
- cyp-33C11 (CYtochrome P450 family): implicated via orthology, IEA based on CYP2J2 (Hsa)
- cyp-33C12 (CYtochrome P450 family): implicated via orthology, IEA based on CYP2J2 (Hsa)
- cyp-33C2 (CYtochrome P450 family): implicated via orthology, IEA based on CYP2J2 (Hsa)
- cyp-33C3 (CYtochrome P450 family): implicated via orthology, IEA based on CYP2J2 (Hsa)
- cyp-33C4 (CYtochrome P450 family): implicated via orthology, IEA based on CYP2J2 (Hsa)
- cyp-33C5 (CYtochrome P450 family): implicated via orthology, IEA based on CYP2J2 (Hsa)
- cyp-33C6 (CYtochrome P450 family): implicated via orthology, IEA based on CYP2J2 (Hsa)
- cyp-33C7 (CYtochrome P450 family): implicated via orthology, IEA based on CYP2J2 (Hsa)
- cyp-33C8 (CYtochrome P450 family): implicated via orthology, IEA based on CYP2J2 (Hsa)
- cyp-33C9 (CYtochrome P450 family): implicated via orthology, IEA based on CYP2J2 (Hsa)
- cyp-33D1 (CYtochrome P450 family): implicated via orthology, IEA based on CYP2J2 (Hsa)
- cyp-33D3 (CYtochrome P450 family): implicated via orthology, IEA based on CYP2J2 (Hsa)
- cyp-33E1 (CYtochrome P450 family): implicated via orthology, IEA based on CYP2J2 (Hsa)
- cyp-33E2 (CYtochrome P450 family): implicated via orthology, IEA based on CYP2J2 (Hsa)
- cyp-34A1 (CYtochrome P450 family): implicated via orthology, IEA based on CYP2J2 (Hsa)
- cyp-34A10 (CYtochrome P450 family): implicated via orthology, IEA based on CYP2J2 (Hsa)
- cyp-34A2 (CYtochrome P450 family): implicated via orthology, IEA based on CYP2J2 (Hsa)
- cyp-34A5 (CYtochrome P450 family): implicated via orthology, IEA based on CYP2J2 (Hsa)
- cyp-34A6 (CYtochrome P450 family): implicated via orthology, IEA based on CYP2J2 (Hsa)
- cyp-34A7 (CYtochrome P450 family): implicated via orthology, IEA based on CYP2J2 (Hsa)
- cyp-34A8 (CYtochrome P450 family): implicated via orthology, IEA based on CYP2J2 (Hsa)
- cyp-34A9 (CYtochrome P450 family): implicated via orthology, IEA based on CYP2J2 (Hsa)
- cyp-35A1 (CYtochrome P450 family): implicated via orthology, IEA based on CYP2J2 (Hsa)
- cyp-35A2 (CYtochrome P450 family): implicated via orthology, IEA based on CYP2J2 (Hsa)
- cyp-35A3 (CYtochrome P450 family): implicated via orthology, IEA based on CYP2J2 (Hsa)
- cyp-35A4 (CYtochrome P450 family): implicated via orthology, IEA based on CYP2J2 (Hsa)
- cyp-35A5 (CYtochrome P450 family): implicated via orthology, IEA based on CYP2J2 (Hsa)
- cyp-35B1 (CYtochrome P450 family): implicated via orthology, IEA based on CYP2J2 (Hsa)
- cyp-35B2 (CYtochrome P450 family): implicated via orthology, IEA based on CYP2J2 (Hsa)
- cyp-35B3 (CYtochrome P450 family): implicated via orthology, IEA based on CYP2J2 (Hsa)
- cyp-35C1 (CYtochrome P450 family): implicated via orthology, IEA based on CYP2J2 (Hsa)
- cyp-35D1 (putative cytochrome P450 cyp-35D1): implicated via orthology, IEA based on CYP2J2 (Hsa)
- cyp-36A1 (putative cytochrome P450 CYP36A1): implicated via orthology, IEA based on CYP2J2 (Hsa)
- dach-1 (CYtochrome P450 family): implicated via orthology, IEA based on CYP2J2 (Hsa)
- F15E6.6 (Xanthine dehydrogenase): implicated via orthology, IEA based on Xdh (Rno)
- F26E4.7 (FAS1 domain-containing protein): marker via orthology, IEA based on Tgfbi (Rno)
- F56C11.3 (Sulfhydryl oxidase): implicated via orthology, IEA based on GFER (Hsa)
- gad-3 (putative aldehyde oxidase gad-3): implicated via orthology, IEA based on Xdh (Rno)
- gclm-1 (GCS light chain): marker via orthology, IEA based on Gclm (Rno)
- glb-14 (Globin domain-containing protein): implicated via orthology, IEA based on Cygb (Rno)
- glb-34 (Globin domain-containing protein): implicated via orthology, IEA based on Cygb (Rno)
- K03B8.6 (uncharacterized protein): marker via orthology, IEA based on Mmp9 (Rno)
- let-23 (Receptor tyrosine-protein kinase let-23;receptor protein-tyrosine kinase): implicated via orthology, IEA based on Egfr (Dme)
- let-60 (Ras protein let-60): implicated via orthology, IEA based on Kras (Rno)
- mpk-1 (Mitogen-activated protein kinase mpk-1): marker via orthology, IEA based on Mapk1 (Rno) | implicated via orthology, IEA based on Mapk1 (Rno)
- nep-1 (Neprilysin-1): marker via orthology, IEA based on Ece1 (Rno)
- nep-10 (NEPrilysin metallopeptidase family): marker via orthology, IEA based on Ece1 (Rno)
- nep-11 (Neprilysin-11): marker via orthology, IEA based on Ece1 (Rno)
- nep-23 (NEPrilysin metallopeptidase family): marker via orthology, IEA based on Ece1 (Rno)
- pcdr-1 (Melatonin receptor pdcr-1): implicated via orthology, IEA based on DopEcR (Dme)
- srp-2 (Serpin domain-containing protein): implicated via orthology, IEA based on Serpine1 (Rno)
- sta-1 (Signal transducer and activator of transcription 1): implicated via orthology, IEA based on Stat6 (Rno)
- tol-1 (TIR domain-containing protein): implicated via orthology, IEA based on Tlr4 (Rno)
- xdh-1 (xanthine dehydrogenase): implicated via orthology, IEA based on Xdh (Rno)
- zmp-2 (Matrix metalloproteinase-B): marker via orthology, IEA based on Mmp9 (Rno)
- zmp-3 (Matrix metalloproteinase-C): marker via orthology, IEA based on Mmp9 (Rno)
- zmp-5 (Peptidase metallopeptidase domain-containing protein): implicated via orthology, IEA based on MMP1 (Hsa)

Further genes annotated to more specific terms (44):
- ani-1 (Anillin-like protein 1)
- ani-2 (Anillin-like protein 2)
- ani-3 (Anillin-like protein 3)
- arx-1 (Actin-related protein 3)
- atn-1 (Alpha-actinin, sarcomeric)
- cdap-2 (SH3 domain-containing protein)
- crb-1 (uncharacterized protein)
- egl-38 (Paired box protein 5 homolog)
- ensh-1 (Fibrinogen C-terminal domain-containing protein)
- F07F6.8 (Apolipoprotein L3-like)
- F53A10.2 (Rap-GAP domain-containing protein)
- gei-17 (E3 SUMO-protein ligase gei-17)
- gldi-2 (EGF-like domain-containing protein)
- hsp-12.1 (SHSP domain-containing protein)
- hsp-12.2 (Heat shock protein Hsp-12.2)
- hsp-25 (SHSP domain-containing protein)
- hum-1 (Unconventional myosin-Ie)
- hum-7 (Unconventional myosin-IXa-like)
- nex-2 (Annexin)
- paf-1 (1-alkyl-2-acetylglycerophosphocholine esterase)
- paf-2 (Platelet-activating factor acetylhydrolase homolog 2)
- pax-2 (Paired box protein 2 homolog)
- plc-1 (1-phosphatidylinositol 4,5-bisphosphate phosphodiesterase epsilon-1;Phosphoinositide phospholipase C)
- rgs-10 (Regulator of G-protein signaling rgs-10)
- rgs-11 (Regulator of G-protein signaling rgs-11)
- rgs-7 (C2 domain-containing protein;RGS domain-containing protein;Regulator of G-protein signaling rgs-7)
- sec-6 (Exocyst complex component 3)
- sex-1 (Steroid hormone receptor family member cnr14)
- shc-1 (SHC-transforming protein homolog 1)
- srgp-1 (Rho-GAP domain-containing protein)
- srp-6 (Serpin domain-containing protein)
- srp-7 (Serpin domain-containing protein)
- srp-8 (Serpin domain-containing protein)
- sto-1 (Band 7 domain-containing protein;Stomatin-1)
- sto-2 (Stomatin-2)
- tax-6 (Serine/threonine-protein phosphatase 2B catalytic subunit)
- trp-1 (Transient receptor ion channel domain-containing protein;Transient-receptor-potential-like protein)
- wrt-1 (Warthog protein 1 N-product)
- wrt-4 (Warthog protein 4 N-product)
- wrt-6 (Warthog protein 6 N-product)
- wrt-7 (Warthog protein 1)
- wrt-8 (Warthog protein 8 N-product)
- ZK1128.7 (SHSP domain-containing protein)
- zmp-6 (Peptidase metallopeptidase domain-containing protein)
